# PMC6756037-41375 2019 392 MOESM8 ESM.xlsx-MBC Dn And EZH2o In prePB PB-Unnamed 1

Organism: Homo sapiens
Source: Enrichr library Rummagene signatures
Set type: gene sets mined from supplementary tables of open-access papers
Resource: https://rummagene.com/

Labelled down (70):
- POLA2 (DNA polymerase alpha 2, accessory subunit)
- CSNK2A3 (casein kinase 2 alpha 3)
- KDM5A (lysine demethylase 5A)
- MYB (MYB proto-oncogene, transcription factor)
- RAD51C (RAD51 paralog C)
- KIF2A (kinesin family member 2A)
- TP73 (tumor protein p73)
- APOBEC3G (apolipoprotein B mRNA editing enzyme catalytic subunit 3G)
- CEP57L1 (centrosomal protein 57 like 1)
- LIG3 (DNA ligase 3)
- THOC7 (THO complex subunit 7)
- NSD1 (nuclear receptor binding SET domain protein 1)
- RRM1 (ribonucleotide reductase catalytic subunit M1)
- PHB1 (prohibitin 1)
- PDCD6IP (programmed cell death 6 interacting protein)
- SIRT5 (sirtuin 5)
- POLR3G (RNA polymerase III subunit G)
- AURKA (aurora kinase A)
- RAD51AP1 (RAD51 associated protein 1)
- COPS7B (COP9 signalosome subunit 7B)
- ATXN3 (ataxin 3)
- RAD54B (RAD54 homolog B)
- KLHDC3 (kelch domain containing 3)
- RBBP4 (RB binding protein 4, chromatin remodeling factor)
- TMPO (thymopoietin)
- PARP1 (poly(ADP-ribose) polymerase 1)
- APOBEC3B (apolipoprotein B mRNA editing enzyme catalytic subunit 3B)
- JMJD1C (jumonji domain containing 1C)
- RAD54L (RAD54 like)
- CDC7 (cell division cycle 7)
- POLR1G (RNA polymerase I subunit G)
- UBE2D2 (ubiquitin conjugating enzyme E2 D2)
- CHAF1A (chromatin assembly factor 1 subunit A)
- CSNK2A1 (casein kinase 2 alpha 1)
- H2AC4 (H2A clustered histone 4)
- SMC2 (structural maintenance of chromosomes 2)
- APOBEC3H (apolipoprotein B mRNA editing enzyme catalytic subunit 3H)
- APOBEC3F (apolipoprotein B mRNA editing enzyme catalytic subunit 3F)
- DTL (denticleless E3 ubiquitin protein ligase adapter)
- EXOSC3 (exosome component 3)
- PRKDC (protein kinase, DNA-activated, catalytic subunit)
- EXO1 (exonuclease 1)
- BRCA1 (BRCA1 DNA repair associated)
- ZNHIT1 (zinc finger HIT-type containing 1)
- TADA2A (transcriptional adaptor 2A)
- CHMP5 (charged multivesicular body protein 5)
- SEH1L (SEH1 like nucleoporin)
- HMGB3 (high mobility group box 3)
- PLK1 (polo like kinase 1)
- CENPF (centromere protein F)
- PRMT1 (protein arginine methyltransferase 1)
- NUF2 (NUF2 component of NDC80 kinetochore complex)
- SMUG1 (single-strand-selective monofunctional uracil-DNA glycosylase 1)
- POLH (DNA polymerase eta)
- MND1 (meiotic nuclear divisions 1)
- NUP133 (nucleoporin 133)
- SETX (senataxin)
- XRCC4 (X-ray repair cross complementing 4)
- BUB1B (BUB1 mitotic checkpoint serine/threonine kinase B)
- H2AC8 (H2A clustered histone 8)
- NCAPG2 (non-SMC condensin II complex subunit G2)
- MRE11 (MRE11 double strand break repair nuclease)
- TRDMT1 (tRNA aspartic acid methyltransferase 1)
- BRMS1L (BRMS1 like transcriptional repressor)
- H2BC5 (H2B clustered histone 5)
- BATF (basic leucine zipper ATF-like transcription factor)
- SMARCAL1 (SNF2 related chromatin remodeling annealing helicase 1)
- CCND2 (cyclin D2)
- CITED2 (Cbp/p300 interacting transactivator with ED-rich tail 2)
- APOBEC3D (apolipoprotein B mRNA editing enzyme catalytic subunit 3D)

Study: PMC6756037
